Gene list: BL1687 (BUB3)
Species: Homo sapiens
Database: Harmonizome dataset NURSA Protein Complexes
Set type: protein complex
Association: protein-protein complex associations by identification of protein in complex recovered using IP-MS
Measurement: protein complex by immuno-precipitation followed by mass spectrometry

Genes (183):
ACTB, ACTG1, ANLN, ARHGAP11A, ARHGEF2, ARMC7, ASH1L, BICD1, BICD2, BRIX1, CCAR1, CDC5L, CLPP, CRCP, DCD, DCTPP1, DDX17, DDX21, DDX39A, DDX5, DDX50, DDX52, DHX9, DKC1, DSP,
EBNA1BP2, EEF1A1, EEF1A2, ELOA, ELOB, ELOC, EML4, ENO1, EXOSC4, EXOSC6, FBL, GABPB2, GAPDH, GATAD2A, GTF2I, GTPBP4, H1-1, H1-10, H1-3, H2AC7, HCFC1, HELLS, HNRNPA2B1, HNRNPD, HNRNPK,
HNRNPR, HNRNPU, HSP90AA1, HSP90AB1, HSP90B1, HSPA1B, HSPA1L, HSPA2, HSPA5, HSPA6, HSPA8, HSPA9, HSPB1, ILF2, ILF3, ISYNA1, JAKMIP2, KHDRBS1, KHSRP, KIF23, LDHA, LMNA, LYZ, MAD1L1, MATR3,
MKI67, MSH6, MYBBP1A, NAT10, NDRG1, NOLC1, NOP2, NOP56, NOP58, NPM1, NRBP1, NUCLEOLIN, NUMA1, NUP153, PCBP1, PCBP2, PDCD2L, PHB1, POLDIP3, POLR1C, POLR2E, POLR2H, POLR3A, POLR3B, POLR3C,
POLR3D, POLR3E, POLR3F, POLR3G, PRDX1, PRMT3, PRPF19, PTBP1, PUF60, RACGAP1, RAVER1, RBM25, RBM39, RBMXL1, RFC1, RFC2, RFC3, RFC4, RFX5, RIF1, RPL10, RPL10A, RPL11, RPL13, RPL13A,
RPL14, RPL15, RPL17P39, RPL18, RPL19, RPL3, RPL4, RPL6, RPL7, RPL7A, RPL8, RPLP0, RPLP2, RPS13, RPS14, RPS2, RPS3, RPS3A, RPS4Y1, RPS6, RPS8, RRP12, RSL1D1, RUVBL1, RUVBL2,
SEPTIN2, SEPTIN9, SFPQ, SMARCC2, SNRNP27, SRP14, TAAR9, TARDBP, TCOF1, TOP1, TOP1MT, TOP2A, TOP2B, TRIM39, TSC22D1, TSC22D2, TSC22D3, TSC22D4, TUBA1B, TUBA1C, TUBA3E, TUBB, TUBB2A, TUBB4B, TUBB6,
TUBB7P, TUBG2, TUBGCP2, TUBGCP3, U2AF1, VIM, WTAP, ZC3HAV1
